microRNA set: GO0008610 lipid biosynthetic process
Species: Homo sapiens
Database: miEAA, miRWalk GO mature

microRNAs (30):
hsa-let-7b-5p hsa-let-7e-5p hsa-miR-1-3p hsa-miR-10a-5p hsa-miR-1226-3p hsa-miR-1260b hsa-miR-128-3p hsa-miR-130b-3p hsa-miR-148b-3p hsa-miR-149-5p hsa-miR-182-5p hsa-miR-185-5p hsa-miR-191-5p hsa-miR-192-5p hsa-miR-19b-3p hsa-miR-25-3p hsa-miR-29b-3p hsa-miR-30a-5p hsa-miR-30e-5p hsa-miR-335-5p hsa-miR-34a-5p hsa-miR-375-3p hsa-miR-378a-3p hsa-miR-423-5p hsa-miR-484
hsa-miR-652-3p hsa-miR-744-5p hsa-miR-93-3p hsa-miR-93-5p hsa-miR-98-5p
